Organism: Homo sapiens
Source: CellMarker 2.0
Tissue: Brain
Condition: Glioblastoma

Marker genes (1):
- HOPX (HOP homeobox): experiment (PMID 34101353)

Cell type: Glial neural progenitor cell, Brain, Glioblastoma
Papers: Neural G0: a quiescent-like state found in neuroepithelial-derived cells and glioma. Molecular systems biology 2021 (PMID 34101353)
